Gene set: vitamins
Species: Homo sapiens
Database: Harmonizome dataset GeneRIF Biological Term Annotations
Set type: biological term
Association: gene-biological term associations from literature-supported statements describing functions of genes
Measurement: association by literature curation

Genes (12):
- LRP2BP (LRP2 binding protein)
- CUBN (cubilin)
- NOS3 (nitric oxide synthase 3)
- APOA5 (apolipoprotein A5)
- CDH1 (cadherin 1)
- MTHFR (methylenetetrahydrofolate reductase)
- PON1 (paraoxonase 1)
- PPOX (protoporphyrinogen oxidase)
- IL6 (interleukin 6)
- SLC19A1 (solute carrier family 19 member 1)
- CDKN2A (cyclin dependent kinase inhibitor 2A)
- RARB (retinoic acid receptor beta)
